Disease: clear cell adenocarcinoma
Species: Rattus norvegicus
Database: Alliance of Genome Resources disease annotations
Description: An adenocarcinoma that derives from epithelial cells which have clear cytoplasm.
Identifier: DOID:4468
Synonyms: clear cell adenocarcinomas; malignant mesonephroma; mesonephric adenocarcinoma; mesonephroid clear cell carcinoma; water-clear cell adenocarcinoma; water-clear cell carcinoma
Parent terms: is a adenocarcinoma; is a Mesonephroma
Evidence codes: IEA electronic annotation

Associated genes (2):
- Daxx (death-domain associated protein): marker via orthology, IEA based on DAXX (Hsa)
- Cbx7 (chromobox 7): marker via orthology, IEA based on CBX7 (Hsa)
